Organism: Homo sapiens
Source: ChEA3 tissue library, pancreas
Content: genes co-expressed with the factor in samples of this tissue

Co-expressed genes (300):
ZNF470, STK33, MCF2L2, ZNF562, ZNF445, SMAD2, ALG11, ZNF426, ACSM2A, PCDHA4, TPH2, KLRD1, CSPG4P12, SMG1P7, KYNU, PUS7L, CTCFL, CHP2, CDKL5, OLA1P3, RP5-1000K24.2, TOGARAM2, CFAP69, RP11-124L9.2, APOL4,
CCDC125, KCNB1, HTRA4, TEX9, SLC2A5, FGF13, HELB, KLF8, ZNF519, AL023806.1, CFAP92, KIAA2012, KCNV1, FTO, DNM1P51, KIR3DX1, CYB5R5, WDPCP, ERVW-1, DDHD1, MGAT4C, CLN5, AKR1B15, RP11-307A17.2, ANKLE1,
TOR1AIP2, HNRNPA1P54, SLC14A2, NTRK3, PPIP5K2, RGR, ARHGAP28, SHC4, GALR1, C4BPB, RP5-1063M23.3, NEGR1, UTS2B, ZC3H11D, PARP15, DYNAP, PATE4, ANKRD20A19P, ZNF19, TTC34, CCDC30, CYB5R4, LINC02898, ACOT11, ZNF200,
INO80C, RP11-169L17.3, C12orf76, GADL1, LINC00680, HLA-L, ZNF788P, SLC22A25, IGFL4, SLC27A5, DNAAF4, POU2AF1, PRDM7, ZKSCAN3, WDR89, ABCA9, CDH8, RDH16, OR7E94P, KLHL33, TTC7B, OR11A1, CAPS2, CECR7, DNAH11,
GLIPR1L2, GOLGA8R, AC008072.1, MTO1, RP11-10O17.1, EFCAB12, LILRB5, CPN2, GSTM2, SLCO1A2, POLR1HASP, CCDC27, RP11-402K9.1, RP11-455G16.1, ALOX12P2, LECT2, EPS15P1, MYORG, FPGT-TNNI3K, ABCA6, ZNF670-ZNF695, B4GALNT2, SFTPB, TIGD1, SUCLG2P4,
FYB2, ACBD7, GOSR1, AC008132.13, C12orf60, CYP4F8, MED9, MYO15A, CA5A, CASP10, ASB3, FAM221A, WTIP, TBC1D29P, MTRFR, SYNPO2L, GRM6, KIF6, REXO1L1P, PLEKHD1, KATNAL2, NOBOX, DNM1P34, RILPL2, SHISA9,
RP11-726G1.1, C2CD3, RP11-9J18.1, PCSK5, ZAN, TPM3P9, ADH4, LRRTM4, CLN8, CCDC122, CACNB4, AP4S1, PATE2, SLC7A15P, ZNF611, RP11-74M13.4, XKR4, SIRPB1, FER1L5, BX004987.1, SPATA31E2P, SIGLEC8, FAM47E, CYP4A11, SRARP,
NOS2P3, POTEC, ROCK1P1, SLC22A20P, CCDC144NL, NPAP1P4, ST8SIA5, GOLGA6L22, CRYBB2P1, TMC2, USP17L2, ACSM5P1, KCNE1, SPEF2, LPO, RP11-395L14.13, SLC24A4, TPCN2, ABCD1P2, MUC7, AC009299.4, RP11-452D2.2, HLA-DQA1, GRIN2B, XKR5,
RP11-12A20.6, LTO1, DLGAP2, USP17L23, PDE12, LRTM2, MPP4, CICP11, C4orf36, SULT1C5P, ATXN3, ABCC9, PLA2G2F, LILRB4, L2HGDH, ARL10, RP11-104C4.2, CT476828.20, ZBTB8B, DCDC1, RYR3, ZNF765, SPATA31D5P, GSTO2, RNFT2,
LMAN1L, TCP10L3, H1-4, OPRM1, ZNF844, C4orf50, MS4A6A, ACSBG1, SPATA31B1P, SPATA31A7, USP17L7, USP6, KIN, PLCG2, RPS6KA5, ARL17A, KCNN2, DNAJB8, GNRHR2, DMRTC2, CT476828.21, CT476828.5, FGGY, RP11-432M8.5, KANSL1L,
SPATA31A3, ZNF667, SLC1A6, MYO18B, ADCY2, OTOG, KRT42P, MOXD2P, CYSLTR1, AQP7, CATSPERG, FAM90A2P, AZGP1P1, ZNF646P1, CHRNA7, ADGRD1, TPD52L1, KLK3, PPP5D1P, VNN3P, RPS6KL1, GOLGA2P5, SAG, MRPS5, LPA,
KRT71, NAPG, HTN1, RP11-822E23.6, UNC80, GOLGA2P11, PLA2G4D, ACSM2B, DUX4L26, ZNF506, COL20A1, REXO1L6P, SPATA31E1, RPL23AP82, CHAT, RP11-153M7.3, MYOM3, FSIP2, CYP2E1, C1QTNF9, ADGRE2, FP325317.1, FRK, AMDHD1, CKBP1

Transcription factor: ZNF549 (zinc finger protein 549)
